Curated Gene Ontology annotations of one organism
Evidence codes: ISS sequence or structural similarity

host cell Golgi apparatus (cellular component, GO:0044177)
- N (Nucleoprotein): located in, ISS

host cell Golgi membrane (cellular component, GO:0044178)
- GP (Envelopment polyprotein): located in, ISS

host cell cytoplasm (cellular component, GO:0030430)
- N: located in, ISS

host cell endoplasmic reticulum membrane (cellular component, GO:0044167)
- GP: located in, ISS

host cell endoplasmic reticulum-Golgi intermediate compartment (cellular component, GO:0044172)
- N: located in, ISS

host cell nucleus (cellular component, GO:0042025)
- N: located in, ISS

virion membrane (cellular component, GO:0055036)
- GP: located in, ISS

Organism: Punta Toro virus
